Organism: Gallus gallus
Source: Gene Ontology annotations
Aspect: biological process
Evidence codes: IBA biological aspect of ancestor; IEA electronic annotation

Genes annotated directly (4):
- OPHN1 (oligophrenin 1): involved in, IEA
- RB1 (RB transcriptional corepressor 1): involved in, IBA
- TBCD (tubulin folding cofactor D): involved in, IEA
- UNK (unk zinc finger): involved in, IBA; IEA

Further genes annotated to more specific terms (202):
KIF1BP, EDN2, EPHA3, NEO1, NRCAM, LAMA1, EDN3, TENM1, DOCK7, OTX2, MYCBP2, PTK7, MAP1B, LAMB2, COBL, NPTN, ROBO1, EN2, SDC2, PLPPR4, FZD3, USP33, NPR2, SEMA7A, TUBB3,
CNTN1, EPHB3, CNTN6, LAMA5, DRAXIN, LOC121106448, LOC107049953, ECE1, DCLK1, CSF1R, DAG1, SLITRK4, C8orf37, CDK5R2, NEXN, EPHA7, PHACTR1, MYO10L, RAB8A, SEMA3G, CELSR2, LOC101750972, NFIB, NRP2, ZNF365,
BSG, SEMA3B, CCK, NTN4, B4GALT5, CNTN4, SEMA3E, CLRN2, FOXP1, C9orf72, SPAST, GAP43, SEMA5A, ALCAM, UNC5C, ANK3, SLITRK6, B4GALT6, EPHA2, EFNB1, VANGL2, LAMC2, VASP, SEMA6D, FARP1,
LAMC3, LAMA2, ACTG1, CTNNA2, SLITRK5, TENM2, SEMA3C, EFNA2, RELN, SHH, SPG11, WIPF3, HMCN1, APP, RYK, SLIT1, BLOC1S6, SLIT2, NTN3, CYFIP2, SSNA1L, TMEM106B, SEMA6A, AFG3L2, LAMB4,
SEMA5B, LOC100858919, CDC42, ROBO4, UNC5A, SLITRK1, NOTCH1, A0A8V0YGL6, SEMA3F, MAP1S, ROBO3, HOMER3, CYFIP1, FOXB1, RIC1, EPHA5, PRICKLE1, NTRK2, TRIO, BOC, ABITRAM, ISL2, CNTN2, SEMA4G, LAMA3,
SEMA6B, EFNA5, LAMA4, EPHA4, L1CAM, ULK2, STK11, PDZD7, PRTG, ISL1, NELL2, Q90610, ENAH, EPHA6, SEMA3DL, DSCAML1, NTRK1, BTBD3, LHX1, P09652, SEMA3D, LOC107054133, GATA3, LAMB1, A0A8V0X3V8,
UNC5D, PALLD, UNC5B, SEMA6C, MAP1A, EPHB2, CHN1, SEMA4D, LHX9, MDGA1, EPHA10, KALRN, NTN1, APLP2, LAMC1, MYO3B, ACTG1L, SEMA4B, EPHB6, EPHA8, LGI1, WHRN, ACTB, NPTX1, SEMA3A,
DSCAM, LOC101748153, PTPRO, CDHR1, GDNF, FLRT3, LOC421195, SMO, MAP6, SLIT3, NRP1, NFASC, RAB3A, ZDHHC17, CNTNAP1, MAP2, ULK1, RAB10, RAC1, EPHB1, NTN4L, ADAM17, PLXNA4, PPP1R8, A0A8V0ZAN4,
RNF165, CDK5R1

GO term: cell morphogenesis involved in neuron differentiation
The process in which the structures of a neuron are generated and organized. This process occurs while the initially relatively unspecialized cell is acquiring the specialized features of a neuron.
Identifier: GO:0048667
Synonyms: neuron morphogenesis involved in differentiation
Parent terms: is a cell morphogenesis; part of neuron development
Child terms with annotated genes: auditory receptor cell morphogenesis (4); axonogenesis (184); photoreceptor cell morphogenesis (2); dendrite morphogenesis (16)
